Organism: Homo sapiens
Source: TFLink, small- and large-scale evidence

Targets (2235):
AAAS, AAR2, AASDH, AATF, ABCB10, ABCD3, ABCF2, ABHD10, ABHD11, ABHD16A, ABHD2, ABI1, ABITRAM, ABLIM3, ABR, ABRAXAS2, ABT1, ACAD8, ACAD9, ACADSB, ACADVL, ACAT2, ACBD3, ACBD4, ACER2,
ACKR2, ACO2, ACOT8, ACP6, ACTB, ACTL6A, ACTR1B, ADAM9, ADAMTSL5, ADAT1, ADCK5, ADGRE5, ADGRF3, ADIPOR2, ADPGK, ADPRM, AFF4, AFMID, AFTPH, AGBL5, AGPAT4, AHCTF1, AHCYL2, AHI1, AIMP1,
AIMP2, AK6, AKAP8L, AKR1A1, AKT1S1, AKT2, ALAD, ALDH4A1, ALDOA, ALG10, ALG9, ALKBH2, ALKBH4, ALKBH5, ALKBH7, AMN1, AMOTL2, AMPD2, ANAPC16, ANAPC2, ANAPC4, ANKFY1, ANKHD1, ANKHD1-EIF4EBP3, ANKLE2,
ANKRD16, ANKRD17, ANKRD24, ANKRD27, ANKRD54, ANKS1A, ANKS3, ANXA11, AOPEP, AP1AR, AP1G1, AP1M1, AP2A1, AP2M1, AP3B1, AP3D1, AP5M1, AP5Z1, API5, APLF, APOLD1, APPBP2, APTX, ARAP1, ARB2A,
AREG, AREL1, ARFIP1, ARFIP2, ARHGAP19, ARHGAP26, ARHGAP27, ARHGDIA, ARHGEF11, ARHGEF12, ARHGEF16, ARID1A, ARID2, ARID5B, ARL2, ARL2-SNX15, ARL4D, ARL6IP4, ARMC10, ARMC5, ARPC5L, ARRB1, ARRDC2, ARRDC4, ART5,
ASB6, ASCC1, ASH2L, ASRGL1, ASXL1, ATAD3A, ATF1, ATF3, ATF7, ATF7-NPFF, ATF7IP, ATG10, ATG101, ATG16L1, ATG16L2, ATG2A, ATG4C, ATG5, ATP10B, ATP13A4, ATP1A1, ATP5F1B, ATP5F1C, ATP5MG, ATP6V0E1,
ATP6V1D, ATP6V1G2, ATP6V1G2-DDX39B, ATP6V1H, ATP7A, ATP8B1, ATP9B, ATR, ATXN1L, ATXN2L, AUH, AURKA, AURKAIP1, AURKB, B3GALNT2, B3GALT6, B3GAT3, B4GAT1, BAG2, BAG3, BAG6, BAP18, BAX, BAZ1B, BBIP1,
BBLN, BBS7, BCAP29, BCAS2, BCAS3, BCKDHA, BCL2L12, BCL2L2, BCS1L, BDP1, BECN1, BET1, BFSP1, BICD1, BIN3, BIRC2, BIRC3, BLCAP, BLOC1S1, BLOC1S2, BLOC1S5, BLOC1S5-TXNDC5, BLOC1S6, BNIP2, BOD1L1,
BORCS7, BORCS7-ASMT, BORCS8, BPNT1, BRAF, BRCA2, BRD2, BRI3, BRK1, BRMS1, BRWD1, BTAF1, BTBD19, BTD, BTF3, BTRC, BUB1B, BYSL, BZW1, C10orf143, C11orf24, C11orf65, C11orf71, C12orf43, C16orf46,
C18orf32, C19orf25, C19orf47, C19orf48P, C19orf53, C1D, C1GALT1C1L, C1orf174, C1orf35, C1orf74, C1QBP, C21orf91, C22orf39, C22orf46P, C2CD2L, C2orf15, C2orf42, C2orf92, C3orf38, C4orf33, C4orf46, C5orf15, C5orf24, C5orf52, C6orf89,
C8orf44, C9orf72, C9orf78, CA13, CAAP1, CACTIN, CACUL1, CACYBP, CALB1, CALCOCO2, CAMK2D, CAMKK2, CAMKMT, CAP1, CAPN10, CAPN8, CAPRIN1, CARMIL1, CARNMT1, CASP8, CASZ1, CBLC, CBLL1, CC2D1B, CC2D2B,
CCDC121, CCDC124, CCDC126, CCDC148, CCDC150, CCDC157, CCDC163, CCDC174, CCDC191, CCDC47, CCDC61, CCDC7, CCDC77, CCDC86, CCDC87, CCDC9, CCDC90B, CCDC91, CCL2, CCM2, CCNB1IP1, CCND1, CCNH, CCNJL, CCNK,
CCNL1, CCNT2, CCS, CCT2, CCT3, CCT6A, CD320, CDC26, CDCA5, CDCA7L, CDH17, CDIPT, CDK10, CDK11A, CDK11B, CDK12, CDK18, CDK2AP1, CDK5RAP1, CDK5RAP3, CDKN1B, CDKN2A, CDKN2AIP, CDV3, CEBPA,
CELF6, CEMIP, CEMIP2, CENPBD1P, CENPC, CENPN, CENPP, CENPQ, CENPS, CENPS-CORT, CENPT, CENPW, CEP120, CEP20, CEP44, CEP57L1, CEP68, CEP83, CERS5, CERS6, CERT1, CETN3, CFAP20, CFAP410, CFAP57,
CFAP68, CFAP97, CGGBP1, CHAC1, CHAF1A, CHCHD10, CHCHD5, CHD2, CHD6, CHD7, CHEK1, CHLSN, CHMP2A, CHMP3, CHMP4A, CHMP4B, CHMP7, CHP1, CHRNB1, CHSY1, CHTF18, CHTOP, CHUK, CHURC1, CHURC1-FNTB,
CIC, CIRBP, CISD2, CISD3, CKS1B, CKS2, CLASP1, CLCC1, CLDN7, CLHC1, CLIC4, CLIP1, CLK3, CLP1, CLPTM1, CLRN3, CLUH, CMAS, CMBL, CMC2, CMPK1, CMTR1, CMTR2, CNBP, CNDP2,
CNGA1, CNGA4, CNOT11, CNOT6, CNOT7, CNOT8, COASY, COG3, COG5, COL17A1, COL4A2, COMMD8, COMMD9, COPB2, COPG1, COPS2, COPS7A, COPS8, COPZ1, COQ10B, COQ7, COQ8A, COX14, COX15, COX18,
COX19, COX4I1, COX8A, COXFA4, CPD, CPEB3, CPSF2, CPSF4, CPSF7, CRACDL, CRADD, CRAMP1, CRCP, CRYBG1, CRYZL1, CS, CSDE1, CSNK1E, CSNK1G1, CSNK1G2, CSNK1G3, CSNK2B, CSRNP1, CSTF1, CTDNEP1,
CTDP1, CTH, CTNND1, CTSA, CTU2, CUL5, CUTC, CWC25, CWF19L2, CXXC1, CYB5D2, CYCS, CYLD, CYP11A1, CYP20A1, CYP3A7, CYP4F3, CYP51A1, CZIB, DACT3, DBNL, DCAF11, DCAF6, DCAKD, DCP1A,
DCPH1, DCTN2, DCTN5, DCUN1D4, DCUN1D5, DDX18, DDX19A, DDX19B, DDX21, DDX27, DDX31, DDX3Y, DDX41, DDX42, DDX50, DDX51, DELE1, DENND4A, DENND6A, DEPDC1B, DEPDC4, DEPDC7, DGAT2, DGUOK, DHDDS,
DHRS1, DHX29, DHX34, DHX36, DHX9, DIABLO, DIAPH1, DIAPH3, DISP3, DLG4, DLX6, DMKN, DMRT2, DNAAF19, DNAAF8, DNAJA2, DNAJA4, DNAJB11, DNAJB12, DNAJB2, DNAJC28, DNAL1, DNM1L, DNMT1, DNTTIP1,
DOC2A, DOHH, DOK1, DPAGT1, DPCD, DPP8, DPYSL2, DRC9, DSTN, DSTYK, DTD1, DUS1L, DUS4L, DUSP16, DUSP18, DUSP2, DUSP3, DUSP6, DXO, DYNC2I1, DYNC2LI1, DYNLL1, DYNLRB2, DYNLT1, DYNLT2,
DYNLT3, DYNLT4, DYRK2, E4F1, EBAG9, EBNA1BP2, ECD, ECSIT, EDC3, EDF1, EEA1, EEF1AKMT3, EEF1E1, EEF1E1-BLOC1S5, EEF1G, EEF2, EEPD1, EFCAB12, EFCAB14, EFCAB5, EFHD1, EFNA4, EFTUD2, EGR4, EHBP1,
EHD1, EHHADH, EIF1AY, EIF2AK4, EIF2B1, EIF2S1, EIF3H, EIF3K, EIF4A2, ELF3, ELK4, ELL3, ELMOD2, ELMOD3, ELP1, ELP5, EMC1, EMC3, EMC4, EMC7, EMC8, EMD, ENC1, ENO3, ENPP3,
EPHA1, EPHB4, EPM2AIP1, EPOR, EPS8, ERCC1, ERCC2, ERCC5, ERCC6L2, ERCC8, ERLIN2, ERMARD, ERMP1, ESCO2, ESS2, ESYT2, ETFA, ETFDH, EVI5L, EWSR1, EXD1, EXD2, EXO1, EXOC1, EXOC3,
EXOC5, EXOC6B, EXOSC5, EYA3, EZH1, EZH2, FAAH, FAM149B1, FAM174C, FAM185A, FAM187A, FAM193A, FAM193B, FAM20C, FAM216A, FAM219B, FAM229B, FAM234A, FAM76A, FAM81A, FAN1, FANCA, FANCC, FANCD2, FANCG,
FARS2, FAS, FASTKD2, FASTKD5, FBF1, FBH1, FBXL12, FBXL13, FBXL18, FBXL3, FBXL5, FBXL9P, FBXO2, FBXO24, FBXO33, FBXO36, FBXO44, FBXO46, FBXO48, FBXO8, FBXW7, FBXW9, FCF1, FDFT1, FDPS,
FDXACB1, FDXR, FHIP1B, FIBCD1, FICD, FIZ1, FKBP14, FKBPL, FLAD1, FLOT2, FMR1, FOS, FOSB, FOSL1, FOXD1, FOXP2, FPGT, FRA10AC1, FRAT2, FRG1, FRMD3, FRYL, FSCN1, FSIP1, FTO,
FUZ, FXR2, FYCO1, FYRD1, FZD1, FZD9, FZR1, G2E3, G3BP1, GAA, GAB1, GABARAPL2, GADD45A, GAK, GALK2, GALNS, GALNT11, GATB, GBA1, GCC1, GCDH, GCLC, GDAP1, GDE1, GDF15,
GDF9, GDPGP1, GEMIN5, GEMIN6, GET4, GFER, GFM1, GGCX, GHDC, GHITM, GINS4, GIPC1, GLCE, GLOD4, GLRX, GLUD1, GLUL, GLYCTK, GLYR1, GMCL1, GMPS, GNAL, GNAT2, GNB2, GNG5,
GNL2, GOLGA1, GOLGA3, GOLGA5, GOLGA7, GOLM2, GOLPH3L, GOLT1B, GON4L, GORAB, GOSR1, GOSR2, GPALPP1, GPAM, GPANK1, GPATCH3, GPBP1L1, GPCPD1, GPN1, GPN3, GPR35, GPR63, GPRC5C, GRAMD2B, GRB2,
GRB7, GRHL3, GRHPR, GRK6, GRWD1, GSPT1, GSTO2, GSTP1, GTF2B, GTF2H3, GTF2H4, GTF3C3, GTF3C4, GTPBP1, GTPBP4, GUCD1, GUK1, GULP1, GUSB, GXYLT1, GZF1, H2AC4, H2AX, H2BC4, H3-3A,
H3C1, H4C1, HACL1, HASPIN, HAUS2, HAUS5, HBEGF, HBS1L, HDAC3, HDGF, HECA, HECTD1, HECTD4, HELB, HENMT1, HES4, HEXB, HEXD, HIBADH, HIBCH, HIGD1A, HINT3, HIRA, HLCS, HMBS,
HMCES, HMGA2, HMGB1, HMGB2, HMGCL, HMGCR, HMGCS1, HMOX1, HNRNPA0, HNRNPAB, HNRNPC, HNRNPH1, HNRNPH3, HNRNPL, HOMER2, HOXA13, HOXA9, HPS4, HPSE, HRH1, HS2ST1, HS3ST1, HSD11B1L, HSD11B2, HSD17B6,
HSP90B1, HSPA2, HSPA8, HSPA9, HSPB6, HSPBP1, HSPD1, HSPE1, HSPE1-MOB4, HSPH1, HTD2, HTR5A, HTT, HUS1, HYAL2, HYAL3, HYCC1, HYCC2, IARS1, ICE1, ID2, IDH3B, IDH3G, IER3, IER5,
IFRD2, IFT140, IFT172, IFT20, IFT43, IFT52, IFT70A, IGF2R, IKBIP, IKZF5, IL10RA, IL10RB, IL18R1, IL27RA, IL2RG, IL5RA, ILF2, ILF3, IMMT, IMP4, ING4, ING5, INIP, INKA2, INO80B,
INO80B-WBP1, INPP5A, INTS14, INTS2, INTS4, INTS5, INTS6, INTS8, IPO11, IQCE, IRAK4, IREB2, IRF3, IRGQ, ISCA1, ISG15, ISG20L2, IST1, ITGA7, ITGAE, ITGB1, ITGB5, ITPKA, ITPRIP, ITSN1,
IZUMO4, JMJD6, JOSD1, JSRP1, JUNB, KANSL3, KAT8, KATNBL1, KAZALD1, KBTBD6, KCTD1, KCTD10, KCTD2, KCTD21, KDF1, KDM3A, KDM4B, KDM4C, KDM5A, KDM5C, KDSR, KHDC4, KHDRBS1, KIAA0319L, KIAA1143,
KIAA1191, KIAA1958, KIF11, KIF15, KIF16B, KIF18B, KIF1B, KIF23, KIF9, KIN, KLB, KLHDC10, KLHDC2, KLHDC4, KLHL18, KLHL28, KLHL9, KMT2D, KMT5A, KPNA3, KPNA6, KPNB1, KPTN, KRAS, KRT18,
KRT8, LAMA3, LAMP1, LAMTOR1, LAMTOR5, LAPTM4A, LARS1, LARS2, LBX2, LCMT2, LCN2, LDAH, LDLR, LENG8, LFNG, LGR5, LGR6, LIAS, LIPE, LIPT2, LLGL2, LMNB1, LMNTD2, LMTK2, LNPEP,
LNX2, LONP2, LOXL3, LPXN, LRBA, LRCH4, LRIF1, LRP3, LRRC27, LRRC28, LRRC40, LRRC57, LRRC73, LRRC8C, LRRIQ3, LRSAM1, LRWD1, LSM2, LSM5, LTB, LTBR, LTN1, LTV1, LUC7L, LYAR,
LYPD5, LYRM2, LYRM4, LYRM7, LYST, MACO1, MAD2L2, MAEA, MAFK, MAGOHB, MALSU1, MAN1A1, MAN2C1, MANBAL, MAP2K4, MAP3K11, MAP3K13, MAP3K5, MAP3K7, MAP4, MAP4K1, MAPDA, MAPK1, MAPK14, MAPK6,
MAPK8IP3, MAPT, MARCHF5, MARCHF6, MASTL, MAT2B, MATR3, MAU2, MAZ, MBLAC2, MBP, MBTD1, MCM3, MCM3AP, MCOLN1, MCRIP2, MCRS1, MDH1, MDH1B, MDH2, MECR, MED1, MED20, MED22, MED23,
MED25, MED8, MEF2B, MEF2D, MEST, MET, METAP1D, METTL1, METTL21A, METTL23, METTL25B, METTL26, METTL2B, METTL4, MEX3C, MFN2, MFSD11, MGAT2, MIA3, MIB1, MIB2, MICOS13, MICU1, MIEN1, MIF4GD,
MIMS1, MITD1, MKS1, MLF2, MLH1, MLX, MLXIP, MMAB, MMACHC, MMP11, MMP15, MMUT, MNS1, MOAP1, MOB3A, MOSPD3, MOV10, MPC2, MPLKIP, MPV17L2, MRM3, MROH1, MRPL13, MRPL24, MRPL30,
MRPL33, MRPL4, MRPL45, MRPL55, MRPL57, MRPS14, MRPS17, MRPS21, MRPS25, MRPS30, MRPS35, MRPS5, MRPS6, MRTO4, MSANTD2, MSMO1, MSX1, MT-ND4, MTA3, MTARC2, MTBP, MTERF4, MTFMT, MTG2, MTHFD1,
MTHFS, MTHFSD, MTIF2, MTO1, MTREX, MUC13, MUL1, MVK, MXD4, MYH9, MYL6, MYL6B, MYO1E, MYO5C, N4BP1, NAA35, NAA60, NAA80, NAAA, NAE1, NAGK, NAMPT, NANP, NAP1L1, NAP1L4,
NAPEPLD, NARS1, NAT14, NBEAL1, NBN, NBPF1, NCAPD3, NCDN, NCLN, NDC80, NDOR1, NDUFA11, NDUFAB1, NDUFAF1, NDUFAF2, NDUFB1, NDUFB3, NDUFC2, NDUFC2-KCTD14, NDUFV1, NDUFV3, NECAP2, NECTIN1, NEDD4L, NEK9,
NELFA, NELFE, NEMP1, NEO1, NET1, NEU1, NEURL2, NFIB, NFKB2, NFKBIA, NFKBID, NFKBIL1, NFKBIZ, NFX1, NFYC, NGDN, NHEJ1, NHLRC3, NIPAL1, NIT1, NKIRAS1, NKTR, NKX6-1, NMD3, NME1,
NME2, NMT1, NOC3L, NOC4L, NOCT, NOL10, NOL8, NOL9, NOLC1, NOP10, NOP16, NOP2, NOP9, NOTUM, NPAS4, NPC1, NPTN, NR1D1, NR1H2, NR2C1, NR2F1, NR2F2, NRF1, NRSN2, NSFL1C,
NSL1, NT5DC3, NTMT1, NUBP2, NUBPL, NUDT18, NUFIP1, NUFIP2, NUP133, NUP153, NUP155, NUP214, NUP37, NUP42, NUP50, NUP98, NUS1, NUTF2, NUTM1, NXT2, NYNRIN, OAS1, OAT, OAZ1, OAZ2,
OFD1, OGFOD3, OPA1, ORMDL1, ORMDL3, OSBP, OSBP2, OSBPL11, OSBPL2, OSBPL3, OTUD1, OTUD5, OTUD7B, P2RX4, PABIR1, PABIR3, PABPN1, PACRGL, PAFAH1B2, PAFAH2, PAK6, PALB2, PANX1, PARP12, PARPBP,
PATZ1, PAWR, PAXBP1, PBK, PBX3, PCBP1, PCBP2, PCED1A, PCGF1, PCK1, PCLAF, PCMTD2, PCNP, PCNX3, PDCD7, PDE4A, PDF, PDIK1L, PDP2, PDX1, PEF1, PEMT, PER1, PES1, PET100,
PEX10, PEX12, PEX5, PFDN2, PFN1, PGAM1, PGAP2, PGAP4, PGBD4, PGM2, PHAX, PHF23, PHF5A, PHLPP1, PHRF1, PHTF2, PHYH, PIAS4, PICALM, PIF1, PIGB, PIGBOS1, PIGG, PIGN, PIGO,
PIGV, PIK3R2, PIK3R4, PIP4K2C, PITRM1, PJA2, PJVK, PKIB, PKMYT1, PKP4, PLA2G6, PLBD1, PLCD3, PLD3, PLEKHA8, PLEKHG2, PLEKHG3, PLGRKT, PLK3, PLOD3, PMEL, PMPCB, PMS1, PMS2, PNPLA8,
PNPT1, PNRC1, PNRC2, POC5, POGK, POLB, POLD3, POLE, POLE4, POLG, POLG2, POLK, POLL, POLR1B, POLR1C, POLR1D, POLR1F, POLR1H, POLR2E, POLR2I, POLR2M, POLR3E, POLR3G, POM121, POM121C,
POMT1, POP4, POR, POU2F3, PPA1, PPAN, PPCS, PPHLN1, PPIC, PPID, PPIL2, PPIL4, PPM1D, PPM1L, PPM1N, PPP1CC, PPP1R12B, PPP1R12C, PPP1R16A, PPP1R3F, PPP1R8, PPP2R3B, PPP2R5B, PPP4R1, PPP6C,
PPRC1, PPT2, PRCC, PRDM1, PRDM10, PRDM4, PRDX1, PRDX5, PREPL, PRH1, PRIM1, PRKAA1, PRKAB1, PRKAG1, PRKCI, PRKRA, PRKRIP1, PRMT2IP, PRMT3, PROKR1, PROSER1, PROSER3, PRPF18, PRPF3, PRPF4,
PRPF40B, PRPF6, PRR14L, PRR4, PRRG4, PRRT1, PRUNE2, PSMA1, PSMA3, PSMA4, PSMB3, PSMB5, PSMC2, PSMC3IP, PSMD12, PSMD13, PSMD3, PSMD4, PSMD5, PSMD9, PSME3, PSORS1C1, PSPH, PTBP1, PTCD1,
PTOV1, PTPN11, PTPN6, PTPN9, PTPRB, PTRH2, PTTG1, PURB, PUS1, PUS7L, PXMP2, PYCR2, QTMAN, QTRT2, R3HCC1L, R3HDM2, RAB10, RAB11A, RAB11B, RAB11FIP1, RAB1B, RAB25, RAB27A, RAB30, RAB3A,
RAB40C, RAB5B, RABGEF1, RABGGTA, RACGAP1, RAD17, RAD51, RAD52, RAD54B, RAD54L, RAET1L, RAF1, RAG1, RALA, RALBP1, RAMAC, RANBP2, RAPGEF6, RAPGEFL1, RASSF7, RAVER1, RBBP5, RBBP8, RBIS, RBL1,
RBM15B, RBM22, RBM39, RBM42, RBM7, RBPJ, RBPMS, RBX1, RC3H2, RCAN1, RCC1, RCE1, RECQL, RECQL5, RELCH, RELL1, RELL2, REPIN1, RERE, RETSAT, REV3L, REX1BD, RFC1, RFC2, RFX1,
RFX3, RFXANK, RGMB, RGS9, RGS9BP, RHBDD2, RHBDD3, RHCE, RILPL2, RITA1, RLF, RLIG1, RMDN3, RMND1, RNASEH2C, RNASEK, RNASEK-C17orf49, RNF111, RNF139, RNF141, RNF166, RNF167, RNF187, RNF20, RNF38,
RNF43, RNFT2, RNH1, RNMT, RNPS1, ROCK1, RPAP1, RPF2, RPGRIP1L, RPL12, RPL13, RPL14, RPL15, RPL17, RPL17-C18orf32, RPL18, RPL18A, RPL19, RPL23, RPL23A, RPL26L1, RPL27, RPL27A, RPL29, RPL3,
RPL30, RPL31, RPL32, RPL34, RPL35, RPL35A, RPL36, RPL36AL, RPL37, RPL37A, RPL38, RPL39L, RPL6, RPL7A, RPL9, RPLP0, RPLP1, RPP14, RPP38, RPRD1B, RPS11, RPS12, RPS14, RPS15, RPS15A,
RPS16, RPS19, RPS2, RPS20, RPS24, RPS27, RPS27A, RPS29, RPS6, RPS6KA1, RPS6KA4, RPS6KB2, RPS7, RPS9, RPSA, RPUSD1, RRAGA, RRAS, RRM1, RRP1, RRP12, RSPH3, RSRC1, RTF2, RTKN,
RTN2, RTN4, RTRAF, RUVBL1, S100A11, S100A2, S100A4, S100P, SAAL1, SACK1B, SAP30BP, SAR1B, SATB2, SAV1, SAXO1, SBDS, SBNO1, SCAF11, SCAMP5, SCFD2, SCLT1, SCLY, SCO1, SCO2, SCOC,
SCYL2, SDCBP2, SDF4, SDHAF2, SDHAF3, SDR16C5, SDR39U1, SDSL, SEC13, SEC14L1, SEC16B, SEC22B, SEC22C, SEC23B, SEC24C, SEC31A, SEC62, SECTM1, SELENOF, SELENOI, SELENOM, SELENOW, SEMA3C, SEPTIN10, SEPTIN9,
SERINC1, SERTAD1, SERTAD2, SESN1, SETD3, SF1, SF3A1, SFT2D1, SGF29, SGK3, SGTA, SH2B1, SH2B3, SH2D5, SH3BGRL3, SH3RF2, SHC1, SHCBP1, SHKBP1, SHLD2, SHOC2, SIDT1, SIK2, SIKE1, SIL1,
SIPA1L3, SIRAL2, SIRT3, SIRT4, SIRT6, SKA1, SKA3, SKIC2, SLC12A2, SLC12A7, SLC12A9, SLC16A1, SLC20A2, SLC24A1, SLC25A11, SLC25A12, SLC25A3, SLC25A36, SLC25A38, SLC25A42, SLC27A5, SLC30A9, SLC33A2, SLC35B1, SLC35B4,
SLC35C1, SLC35E1, SLC35H1, SLC36A4, SLC38A1, SLC38A2, SLC38A9, SLC3A2, SLC43A1, SLC49A4, SLC4A1AP, SLC5A3, SLC61A1, SLC6A6, SLC7A6, SLC9B1, SLTM, SLU7, SMAD5, SMARCAD1, SMDT1, SMG9, SMIM12, SMIM13, SMIM26,
SMU1, SMUG1, SMYD5, SNAI1, SNAP23, SND1, SNRK, SNRNP27, SNRNP40, SNRNP48, SNRPB, SNRPB2, SNRPC, SNRPD3, SNRPE, SNRPG, SNU13, SNUPN, SNX25, SNX33, SOCS7, SOD1, SOD2, SOWAHC, SP2,
SPA17, SPAG7, SPATA1, SPATA2, SPC24, SPCS3, SPECC1, SPHK2, SPPL2A, SPRED2, SPRING, SPRY4, SPSB3, SPTBN1, SPTLC1, SPTY2D1, SQLE, SQSTM1, SRCAP, SREBF2, SRI, SRP14, SRRD, SRRM5, SRSF1,
SRSF10, SRSF11, SRSF2, SRSF3, SSBP1, SSNA1, SSR4, STAMBP, STARD10, STARD3NL, STARD4, STARD7, STAT1, STAT2, STEAP3, STIP1, STK10, STK11IP, STK32C, STKLD1, STON2, STOX1, STRAP, STRIP2, STX18,
STX3, STX7, STYXL1, SUDS3, SUGCT, SUGP1, SUGT1, SULT1A1, SUMF2, SUN1, SUPT16H, SUPT5H, SUPT7L, SURF4, SUSD6, SYAP1, SYNCRIP, SYS1, SYS1-DBNDD2, SZT2, TAF10, TAF11, TAF12, TAF1B, TAF5L,
TAF9, TAFA2, TAMM41, TAPBP, TAPT1, TARDBP, TARS1, TAS1R1, TAS2R14, TATDN3, TBC1D13, TBC1D17, TBC1D22A, TBC1D8, TBCA, TBCB, TBCCD1, TBCE, TBCK, TBL1X, TBL3, TBPL1, TBX6, TCAIM, TCERG1,
TCP11L2, TCTN3, TDP1, TDRKH, TEAD1, TECPR1, TEDC1, TENT4A, TERF2, TFAP2A, TFE3, TFIP11, TGIF1, THAP1, THBS1, THRAP3, THTPA, THUMPD1, THYN1, TICRR, TIGD4, TIGD6, TIMM10B, TIMM22, TIPE1,
TJP2, TK1, TLCD1, TLE3, TLE4, TLNRD1, TM2D1, TM2D2, TM9SF4, TMC4, TMCO1, TMCO6, TMED4, TMEM101, TMEM102, TMEM106C, TMEM11, TMEM128, TMEM131, TMEM175, TMEM203, TMEM208, TMEM209, TMEM216, TMEM230,
TMEM243, TMEM248, TMEM266, TMEM35B, TMEM39A, TMEM41B, TMEM52, TMEM60, TMEM65, TMEM69, TMOD3, TMTC2, TMUB2, TNF, TNFAIP1, TNFRSF10B, TNFSF9, TNIP2, TNKS, TNNI3K, TNPO1, TNRC18, TOGARAM1, TOMM22, TOMM40,
TOPBP1, TOR1B, TOX4, TP53BP2, TP53I3, TPM1, TPP2, TPRA1, TPST1, TPST2, TPT1, TRA2A, TRABD2A, TRAF3IP2, TRAF4, TRAF6, TRAIP, TRAPPC2, TRAPPC2B, TRAPPC2L, TRIM15, TRIM26, TRIM31, TRIM36, TRIM5,
TRIP12, TRIP4, TRMO, TRMT112, TRMT61B, TRNAU1AP, TRNT1, TSACC, TSEN2, TSGA10, TSLIG2, TSN, TSPAN1, TSSC4, TTC1, TTC19, TTC21B, TTC23, TTC32, TTI1, TTLL12, TTPAL, TUBB4B, TUBGCP2, TUBGCP6,
TUFM, TUSC2, TUT7, TXN2, TXNDC11, TYW2, U2SURP, UBAP2, UBC, UBE2D2, UBE2D3, UBE2D4, UBE2F, UBE2F-SCLY, UBE2M, UBE2S, UBE2Z, UBE3B, UBE3C, UBL5, UBLCP1, UBN1, UBOX5, UBQLN1, UBR5,
UFC1, UGGT1, UIMC1, ULK4, UNC13D, UNC45A, UQCC4, UQCC6, UQCRC1, UQCRQ, URGCP, USP11, USP14, USP15, USP2, USP20, USP22, USP30, USP33, USP35, USP36, USP42, USP54, USP8, USPL1,
UTP14A, UTP18, UTP23, UTP25, UTP3, UXT, VAMP8, VAPA, VARS1, VARS2, VCPIP1, VCPKMT, VGF, VGLL3, VGLL4, VILL, VMA22, VMAC, VMP1, VPS16, VPS18, VPS26B, VPS26C, VPS33A, VPS37A,
VPS37B, VPS39, VPS41, VPS45, VPS4B, VPS50, VPS72, WASHC2C, WASHC4, WBP2, WDPCP, WDR12, WDR4, WDR43, WDR45B, WDR48, WDR5B, WDR74, WDR81, WDR82, WDR91, WFDC3, WHR1, WRNIP1, WSB1,
WTAP, XAB2, XPO1, XRCC1, XRCC3, XRN2, YIPF3, YJU2, YKT6, YLPM1, YME1L1, YRDC, YTHDC2, YTHDF1, YWHAQ, YWHAZ, ZAR1L, ZBED11, ZBTB17, ZBTB21, ZBTB40, ZBTB49, ZBTB5, ZBTB9, ZC2HC1C,
ZC3H12A, ZC3H15, ZC3H18, ZC3H3, ZC3H8, ZCCHC17, ZCCHC9, ZCRB1, ZDHHC17, ZDHHC4, ZDHHC7, ZFAND2A, ZFHX2, ZFP36L2, ZFP91, ZFPL1, ZFYVE21, ZKSCAN5, ZMYM6, ZMYND12, ZMYND8, ZNF106, ZNF121, ZNF133, ZNF142,
ZNF143, ZNF148, ZNF169, ZNF184, ZNF195, ZNF219, ZNF248, ZNF282, ZNF286A, ZNF3, ZNF302, ZNF317, ZNF326, ZNF346, ZNF384, ZNF391, ZNF397, ZNF414, ZNF426, ZNF440, ZNF446, ZNF487, ZNF500, ZNF501, ZNF511,
ZNF511-PRAP1, ZNF512, ZNF561, ZNF576, ZNF593, ZNF609, ZNF621, ZNF622, ZNF629, ZNF687, ZNF692, ZNF701, ZNF706, ZNF713, ZNF721, ZNF749, ZNF774, ZNF775, ZNF79, ZNF839, ZNF843, ZNFX1, ZNHIT1, ZNHIT3, ZNHIT6,
ZNRD2, ZPR1, ZRANB2, ZSCAN22, ZSWIM1, ZSWIM3, ZSWIM4, ZSWIM7, ZSWIM8, ZZEF1

Transcription factor: NFAT5 (nuclear factor of activated T cells 5)
